# negative regulation of mesenchymal cell proliferation involved in ureter development (GO:0072200)

Organism: Mus musculus
Source: miEAA, GO Annotations indirect mature

microRNAs (3):
mmu-miR-17-5p mmu-miR-106b-5p mmu-miR-20a-5p
